# temperature-gated cation channel activity

Organism: Canis lupus familiaris
Source: Gene Ontology annotations
Aspect: molecular function
Evidence codes: IEA electronic annotation

Enables the transmembrane transfer of a cation by a channel that opens in response to a temperature stimulus (e.g. exposure to a temperature range different than the optimal temperature for that organism).

Genes annotated directly (1):
- TRPA1 (transient receptor potential cation channel subfamily A member 1): enables, IEA

Identifier: GO:0097604
Synonyms: temperature gated cation channel activity; temperature-activated cation channel activity; temperature-dependent cation channel activity
Parent terms: is a monoatomic cation channel activity; is a temperature-gated ion channel activity
